Organism: Bos taurus
Source: Gene Ontology annotations
Aspect: biological process
Evidence codes: IBA biological aspect of ancestor; IEA electronic annotation; ISS sequence or structural similarity

Genes annotated directly (7):
- CCL20 (C-C motif chemokine ligand 20): involved in, IEA; ISS
- CCR3 (C-C motif chemokine receptor 3): involved in, IBA; IEA
- CXCR4 (C-X-C motif chemokine receptor 4): involved in, IEA; IBA
- DOCK4 (dedicator of cytokinesis 4): involved in, IBA; IEA
- ELMO2: involved in, ISS; IBA
- KIT (KIT proto-oncogene, receptor tyrosine kinase): involved in, ISS
- PDGFRB (platelet derived growth factor receptor beta): involved in, IBA; IEA

Genes annotated directly: involved in, IBA (42):
- TAP (tracheal antimicrobial peptide)
- DEFB4A (defensin, beta 4A)
- CX3CR1 (C-X3-C motif chemokine receptor 1)
- DEFB3 (defensin beta 3)
- CCR8 (C-C motif chemokine receptor 8)
- A0A3Q1LIK8
- CCL3 (chemokine (C-C motif) ligand 3)
- DEFB7 (defensin beta 7)
- XCR1 (X-C motif chemokine receptor 1)
- LOC789175 (beta-defensin 103B-like)
- LOC112444617 (beta-defensin 109-like)
- LOC100297044 (C-C motif chemokine 14)
- CXCR5 (C-X-C motif chemokine receptor 5)
- XCL2 (chemokine (C motif) ligand 2)
- O18815
- RAC1 (Rac family small GTPase 1)
- DEFB1 (beta-defensin 1)
- LOC100296670 (beta-defensin 107A)
- EBD (enteric beta-defensin)
- LOC529196 (C-C chemokine receptor type 1-like)
- DEFB5 (defensin, beta 5)
- DEFB12
- DEFB6 (defensin beta 6)
- ELMO3
- LOC616364 (C-C motif chemokine 3)
- CCR7 (C-C motif chemokine receptor 7)
- A0A3Q1M0J5
- LOC508666 (C-C motif chemokine 23)
- CCRL2 (C-C motif chemokine receptor like 2)
- CXCR3 (C-X-C motif chemokine receptor 3)
- DEFB10 (beta-defensin 10)
- CCR6 (C-C motif chemokine receptor 6)
- DEFB13 (Beta-defensin 13)
- ACKR2 (atypical chemokine receptor 2)
- A0A3Q1ME63
- LOC132344086 (beta-defensin 103A-like)
- ACKR4 (atypical chemokine receptor 4)
- LAP (lingual antimicrobial peptide)
- LOC112444619 (beta-defensin 130B-like)
- CCR5 (C-C motif chemokine receptor 5)
- G3MXI5
- DEFB2

Genes annotated directly: involved in, IEA (33):
A0AAA9S2L4, A0AAF6YUG4, AGTR1, ARHGEF16, ARRB2, BCAR1, CCL1, CCL11, CCL14, CCL16, CCL17, CCL19, CCL22, CCL24, CCL25, CCL26, CCL28, CX3CL1, CXCL12, CXCL14, EPHB1, GPR183, HBEGF, HGF, HMGB2,
HOXB9, LEF1, LOC112442293, PIP5K1A, PLCB2, PLXNB3, PRKCD, XCL1

Further genes annotated to more specific terms (58):
- P80343
- LOC504773 (regakine 1)
- CYP7B1 (cytochrome P450 family 7 subfamily B member 1)
- CXCL9 (C-X-C motif chemokine ligand 9)
- SBDS (SBDS ribosome maturation factor)
- CORO1B (coronin 1B)
- SLC12A2 (solute carrier family 12 member 2)
- PPIA (peptidylprolyl isomerase A)
- GPR15LG (G protein-coupled receptor 15 ligand)
- TRPM4 (transient receptor potential cation channel subfamily M member 4)
- EDN2 (endothelin 2)
- TNFSF11 (TNF superfamily member 11)
- MSMP (microseminoprotein, prostate associated)
- S100A9 (S100 calcium binding protein A9)
- PTN (pleiotrophin)
- CCL2 (chemokine (C-C motif) ligand 2)
- ITGB2 (integrin subunit beta 2)
- CXCR1 (chemokine (C-X-C motif) receptor 1)
- S100A8 (S100 calcium binding protein A8)
- HMGB1 (high mobility group box 1)
- PPBP (pro-platelet basic protein)
- CXCL11 (C-X-C motif chemokine ligand 11)
- ANXA1 (annexin A1)
- TRPM2 (transient receptor potential cation channel subfamily M member 2)
- PIKFYVE (phosphoinositide kinase, FYVE-type zinc finger containing)
- CXCL5 (chemokine (C-X-C motif) ligand 5)
- EDNRB (endothelin receptor type B)
- SCG2 (secretogranin II)
- CXCL8 (C-X-C motif chemokine ligand 8)
- SRP54 (signal recognition particle 54)
- CCL8 (chemokine (C-C motif) ligand 8)
- GPR25 (G protein-coupled receptor 25)
- CCL5 (C-C motif chemokine ligand 5)
- CHGA (chromogranin A)
- PPIB (peptidylprolyl isomerase B)
- CXCL13 (C-X-C motif chemokine ligand 13)
- CXCL10 (C-X-C motif chemokine ligand 10)
- SYK (spleen associated tyrosine kinase)
- RAB13 (RAB13, member RAS oncogene family)
- CCL4 (C-C motif chemokine ligand 4)
- DPEP1 (dipeptidase 1)
- CCL27 (C-C motif chemokine ligand 27)
- PIK3CA (phosphatidylinositol-4,5-bisphosphate 3-kinase catalytic subunit alpha)
- TREM1 (triggering receptor expressed on myeloid cells 1)
- GRO1 (chemokine (C-X-C motif) ligand 1 (melanoma growth stimulating activity, alpha))
- CXCL2 (chemokine (C-X-C motif) ligand 2)
- NRP1 (neuropilin 1)
- PF4 (platelet factor 4)
- CXCL3 (chemokine (C-X-C motif) ligand 3)
- IL17RC (interleukin 17 receptor C)
- CCL21 (C-C motif chemokine ligand 21)
- CXCL17 (C-X-C motif chemokine ligand 17)
- ALOX5 (arachidonate 5-lipoxygenase)
- FLT1 (fms related receptor tyrosine kinase 1)
- JAML (junction adhesion molecule like)
- CXADR
- CXCL16 (C-X-C motif chemokine ligand 16)
- PTPRO (protein tyrosine phosphatase receptor type O)

GO term: cell chemotaxis
The directed movement of a motile cell guided by a specific chemical concentration gradient. Movement may be towards a higher concentration (positive chemotaxis) or towards a lower concentration (negative chemotaxis).
Identifier: GO:0060326
Parent terms: is a chemotaxis; is a cell migration; part of cellular response to chemical stimulus
Child terms with annotated genes: leukocyte chemotaxis (61); endothelial cell chemotaxis (3); smooth muscle cell chemotaxis (1)
